Pericyte, Airway epithelium
Homo sapiens, CellMarker 2.0

Cell Ontology: CL:0000669
Papers: A Single-Cell Atlas of the Human Healthy Airways. American journal of respiratory and critical care medicine 2020 (PMID 32726565)
Tissue: Airway epithelium
Condition: normal

Marker genes (2):
- ACTA2 (actin alpha 2, smooth muscle): experiment (PMID 32726565)
- MYL9 (myosin light chain 9): experiment (PMID 32726565)
